Transcription factor: MYB (MYB proto-oncogene, transcription factor)
Species: Homo sapiens
Database: ChEA3 tissue library, liver
Content: genes co-expressed with the factor in samples of this tissue

Co-expressed genes (300):
FLT3, RBBP8P1, ARHGEF6, CERKL, CNTRL, LMO2, ZNF680P1, TESMIN, MTND5P15, CYTL1, OR2L9P, OR2L8, RAG2, OR2D2, ALMS1, NRIP1, SETP11, TESPA1, ZNF107, RPL15P4, IGLL1, AC010731.6, SPINK2, HPGDS, VAV3,
BPTF, RP11-525E9.1, RFX7, ZMYND8, RPL6P29, SINHCAFP1, ATP6V0A2, MED13L, BCL11A, LRBA, FRYL, ITGA4, ST8SIA6, CRYGD, CPAP, H2AC10P, STAP1, BRCA2, AC254944.1, KCNQ5, STAT5A, RP11-777B9.1, ARID2, TFDP2, KIF15,
CTD-2287O16.1, KIT, SMC2, PPIP5K2, USP17L7, VPREB1, POU4F3, DACH1, BLM, RP11-243J16.8, POLQ, RP11-262D11.2, RP11-88E18.1, PRSS57, DCAF16, WDHD1, CKAP2, RP11-16O13.1, OR2X1P, GAB1, MRPS31P2, KNTC1, HNRNPA1, MTND2P5, ZNF850,
ELMO1, CCP110, LTV1P1, TOP2B, KDM3B, ZGRF1, TAF4B, KIF24, STRBP, ATP8B4, CEP97, FGF16, ZNF473, RP11-561N12.1, SHLD2P2, SPN, GAPT, LDB1, SLC12A6, NCKAP1L, RP11-557C9.1, BRIP1, ZNF138, PLK4, RP11-615I2.3,
RP11-551G24.2, AP000662.9, RBL1, NKAIN1, SNX6P1, USP32, NRROS, KAT6B, CST9, GPR139, CCDC171, RP11-757O6.7, CTD-2008P7.6, INPP4B, PHF6, SLC25A39P1, RP11-325O24.5, USP24, H1-4, ATAD5, MPHOSPH9, TNRC18P1, ZNF92, KIF11, MND1,
BRIX1P1, RP11-575N15.1, SDK2, JARID2, SETD2, PXDNL, MMS22L, H1-3, CPA3, TRA2B, TPR, CEP295, OR2L3, BMP2K, BEND4, AFG2A, HERC1, AC018865.5, LARS1, NIPBL, CHEK1, RPS3A, CENPU, PGR, TTF2,
ICE2, ZNF808, OR2L5, KIF18A, ZNF273, ETV6, CDCA7, TICRR, ZNF551, ZNF724, HNRNPA1P14, CENPF, HTR1F, AL133244.1, ZNF521, CBX5, TPSG1, TET3, DHFRP1, SCML2, HCAR1, CD34, ZNF610, PRLR, ADAM22,
FBXO5, KNOP1P2, PRMT1P1, HELLS, FANCD2, RP11-107K17.2, RPS6, AFF1, PPM1D, MGA, MED13, CEP192, ZNF609, CTB-78O21.1, WDR76, CA8, ABRAXAS1, CENPC, H2BC14, PRR14L, RIF1, DPY19L2P1, PSMD10P1, AC004893.10, KCNH2,
TFRC, CRYBA4, TGS1, RP11-575G13.2, RP11-767L7.1, RPS3AP43, RNF144A, RHAG, NSD2, CENPE, CTD-2576D5.2, LXN, ZNF207, GSTCD, DTL, KB-1517D11.2, ZNF736, RPS11, ANKRD36, ASIC4, MCM10, H1-2, RP11-124L9.2, MACROH2A1, CHD7,
TRPS1, RGS22, AC092641.2, RP11-34P1.2, RP4-814D15.1, RP11-174F8.1, EZH2, SEPTIN14P12, TAFA2, SPEN, RP11-474L11.5, PCM1, CTD-2566J3.2, QTRT1P1, MIS18BP1, SIGLEC6, RPL13A, NBAS, RAPGEF6, WSCD2, FANCM, NUP153, NASP, EPB41, CENPP,
DPY19L2, USP37, HEATR1, RP11-723O4.6, AC004381.6, USP15, CTC-432M15.3, ABCC5, MSH6, KMT2C, RP11-113C12.8, RP11-241J12.3, SYCP2L, RP11-673E1.3, DOCK2, ANK1, BTRC, NPAT, SPTA1, NOL8, RP11-1396O13.1, MDN1, FNTAP2, KIF14, SMARCC1,
MKI67, SKA3, RP11-486B10.4, ESR1, RP11-489M13.1, SETP12, RPL31, GAB3, RP11-655M14.4, H2AC18, SPIN4, POMK, GBGT1, RSL24D1P8, TAS2R50, USP49, PCF11, H1-5, SOFU1, H2BC27P, NCAPG, RPL19P21, IL9R, INTS2, ASPM
